Compound: S(+)-APOMORPHINE
Species: Homo sapiens
Database: DGIdb

Targets (8):
- MAPT (microtubule associated protein tau): DTC
- HSD17B10 (hydroxysteroid 17-beta dehydrogenase 10): DTC
- KDM4E (lysine demethylase 4E): DTC
- VDR (vitamin D receptor): DTC
- HIF1A (hypoxia inducible factor 1 subunit alpha): DTC
- TP53 (tumor protein p53): DTC
- THPO (thrombopoietin): DTC
- CYP1A2 (cytochrome P450 family 1 subfamily A member 2): DTC
